Organism: Homo sapiens
Source: Harmonizome dataset GeneRIF Biological Term Annotations
Set type: biological term
Association: gene-biological term associations from literature-supported statements describing functions of genes
Measurement: association by literature curation

Genes (3):
MARCHF6, HMGCR, SQLE

Gene list: march6
membrane-associated ring finger (C3HC4) 6, E3 ubiquitin protein ligase. This gene encodes a member of a family of membrane-associated E3 ubiquitin ligases containing RING-CH-type zinc finger motifs. Ubiquitination of type II deiodinase by the encoded protein is an important regulatory step in thyroid hormone signalling. Alternatively spliced transcript variants encoding multiple isoforms have been observed for this gene. [provided by RefSeq, Jul 2012] (NCBI Entrez Gene Database, 10299)
